Organism: Bos taurus
Source: Gene Ontology annotations
Aspect: biological process
Evidence codes: IEA electronic annotation; ISS sequence or structural similarity

Genes annotated directly (2):
- NME1 (non-metastatic cells 1, protein (NM23A) expressed in): involved in, ISS; IEA
- NME2 (NME/NM23 nucleoside diphosphate kinase 2): involved in, IEA

GO term: ITP biosynthetic process
The chemical reactions and pathways resulting in the formation of ITP, inosine triphosphate.
Identifier: GO:0046042
Synonyms: ITP anabolism; ITP biosynthesis; ITP formation; ITP synthesis
Parent terms: is a nucleoside triphosphate biosynthetic process; is a purine ribonucleotide biosynthetic process; is a purine ribonucleoside triphosphate biosynthetic process; is a ITP metabolic process
